Organism: Homo sapiens
Source: Harmonizome dataset ENCODE Transcription Factor Binding Site Profiles
Set type: transcription factor binding site profile
Association: gene-transcription factor binding site profile associations by binding of transcription factor near transcription start site of gene in cell line
Measurement: transcription factor DNA-binding by ChIP-seq

Genes (2787):
AAGAB, AAK1, AANAT, AARS1, AARS2, ABCA15P, ABCA17P, ABCA3, ABCA7, ABCB6, ABCC5, ABCE1, ABCF3, ABCG1, ABHD11, ABHD5, ABITRAM, ABT1, ACADVL, ACAP2, ACD, ACHE, ACOT13, ACOT7, ACOT9,
ACOX3, ACSF3, ACSM4, ACTN4, ACTR1B, ADAM9, ADAR, ADAT1, ADAT2, ADGRD1, ADGRE3, ADGRF2P, ADGRF3, ADGRG3, ADI1, ADIPOR1, ADNP, ADNP2, ADPRM, ADRA1A, ADRM1, AFF1, AFTPH, AGA, AGBL5,
AGER, AGPAT4, AGTPBP1, AHCYL1, AHI1, AHI1-DT, AHNAK, AIG1, AIM2, AIRIM, AKIRIN1, AKR1C1, AKR7A2, AKT1S1, ALDH1L2, ALDH3B1, ALG1, ALG13, ALG2, ALKBH5, ALKBH8, ALOXE3, ALS2, ANAPC10, ANAPC2,
ANG, ANKHD1, ANKHD1-EIF4EBP3, ANKRD11, ANKRD13C, ANKRD13C-DT, ANKRD17, ANKRD18DP, ANKRD26, ANKRD36B, ANKRD40, ANKRD42, ANKS1A, ANLN, ANO8, ANP32B, ANTXR1, ANTXR2, ANXA2, AOPEP, AP1G1, AP1S1, AP2B1, AP2M1, AP3S2,
AP5S1, AP5Z1, APBA3, APBB2, APBB3, APC2, APLF, APOBEC3B, APOBEC3C, APOLD1, APOM, APPL1, AQP3, AQP8, AQR, ARC, ARCN1, ARF4, ARF6, ARFGAP1, ARFIP2, ARG2, ARHGAP12, ARHGAP4, ARHGEF12,
ARID1A, ARID3A, ARID3B, ARID4A, ARID4B, ARIH1, ARL1, ARL16, ARL4A, ARMC12, ARMC5, ARMC6, ARMCX6, ARMH3, ARNT, ARPC1A, ARPC5L, ARRDC1-AS1, ARRDC3, ARRDC4, ASB15, ASB16-AS1, ASF1A, ASL, ASNS,
ASNSD1, ASPN, ATF3, ATG10, ATG3, ATG5, ATG7, ATP2B4, ATP2C1, ATP5F1D, ATP5MK, ATP5PD, ATP5PO, ATP6V0A1, ATP6V0C, ATP6V0D1, ATP6V1A, ATP6V1C1, ATP6V1D, ATP6V1G1, ATP6V1G2, ATP8B3, ATP9B, ATXN1L, AURKA,
AURKAIP1, AVPI1, AZIN1, B3GALNT2, B3GAT3, B3GNT1, B4GALT5, B9D1, B9D2, BABAM1, BACC1, BACH2, BAD, BAG3, BAX, BAZ1B, BAZ2A, BBS1, BBS9, BCAT1, BCL2L13, BCL3, BCL6, BCL9L, BCRP2,
BDNF-AS, BDP1, BEND6, BEST1, BET1L, BEX4, BFAR, BHLHE40, BIRC2, BIRC6, BKGD, BLOC1S1, BLOC1S1-RDH5, BLTP3A, BLTP3B, BLVRB, BMPR1A, BOD1, BORCS5, BORCS7, BORCS7-ASMT, BRAF, BRCA1, BRCA2, BRSK1,
BSDC1, BTAF1, BTBD19, BTF3L4, BTG1, BTG2, BTG3, BTN2A2, BUD23, BUD31, BYSL, C10orf95, C11orf24, C11orf65, C11orf68, C11orf71, C12orf57, C18orf32, C19orf47, C19orf48P, C19orf73, C1GALT1, C1orf159, C1orf174, C1orf35,
C1RL, C1RL-AS1, C3AR1, C4orf33, C4orf46, C5AR2, C6orf62, C8orf58, C9orf43, C9orf72, CA11, CABLES2, CACUL1, CACYBP, CALCOCO2, CALHM5, CALM2, CAMK2D, CAMKMT, CAMLG, CAMTA1, CAND2, CAP2, CAPG, CAPN1,
CAPN11, CAPN2, CAPNS1, CARD6, CARD9, CARHSP1, CARNMT1, CARS1, CASC3, CASP10, CASP9, CASS4, CATSPERD, CATSPERG, CATSPERZ, CAVIN1, CAVIN2, CBFA2T2, CBR3, CBS, CBX3, CBX4, CBX5, CBX6, CBX8,
CC2D1B, CCDC107, CCDC12, CCDC121, CCDC124, CCDC127, CCDC13, CCDC159, CCDC174, CCDC18, CCDC47, CCDC59, CCDC6, CCDC63, CCDC70, CCDC71L, CCDC86, CCDC9, CCDC90B, CCNB1IP1, CCND2, CCNI, CCNL1, CCNQ, CCNT1,
CCNT2, CCR7, CCRL2, CCSER2, CD151, CD164, CD247, CD248, CD2AP, CD2BP2, CD55, CD63, CDC14A, CDC37, CDC37L1, CDC42, CDC42BPA, CDC42EP1, CDC42EP4, CDC42SE1, CDC45, CDC5L, CDCA5, CDIPT, CDK10,
CDK12, CDK4, CDK5, CDR2L, CDS1, CDS2, CDT1, CEBPB, CEBPG, CECR2, CELSR3, CENATAC, CENPH, CENPN, CENPP, CENPT, CENPU, CENPW, CEP104, CEP43, CEP85L, CEP95, CFAP107, CFAP119, CFAP20,
CFAP210, CFAP410, CFAP418, CFAP68, CGB1, CGB2, CHAC1, CHAF1A, CHCHD4, CHCHD5, CHD9, CHEK2, CHLSN, CHM, CHMP2A, CHMP3, CHMP4B, CHMP4C, CHPF, CHPT1, CHRNA9, CHRNB4, CHTOP, CIAO3, CIB1,
CIDECP1, CIMAP1C, CIRBP, CIRBP-AS1, CISD1, CIZ1, CKS2, CLASP2, CLCF1, CLCN3, CLCN6, CLCN7, CLDN12, CLIC2, CLIC4, CLIP1, CLK1, CLN8, CLPB, CLPP, CLSTN3, CLTB, CLTC, CLU, CMC2,
CMKLR1, CMSS1, CNDP2, CNN1, CNOT1, CNOT12, CNOT2, CNOT9, CNPY3, CNR2, COA6, COG5, COG8, COL16A1, COL7A1, COLGALT1, COLGALT2, COMMD10, COMMD2, COMT, COPB2, COPS2, COPS4, COPS5, COPS6,
COPS7A, COPZ1, COQ2, COQ4, COQ5, COQ7, CORO1C, COTL1, COX16, COX7A2, COXFA4L2, CPED1, CPLANE2, CPNE2, CPQ, CPSF1, CPSF4, CPSF6, CRBN, CREB3, CREB3L2, CREBZF, CRKL, CRNDE, CRTAP,
CRTC1, CRYBB2P1, CS, CSNK1A1, CSNK1D, CSNK1E, CSNK1G2, CSPP1, CSRNP1, CSTA, CSTF1, CSTF3, CSTPP1, CTC1, CTH, CTNNA1, CTNNAL1, CTNNB1, CTNND1, CTSA, CTSS, CTTN, CTU1, CTU2, CUL2,
CUL4A, CUL4B, CUTA, CXCL8, CXorf38, CXorf65, CYB5D2, CYCS, CYP3A5, CYSTM1, DAAM1, DAB2, DAD1, DAGLA, DAGLB, DANCR, DAP, DAPK3, DCAF10, DCAF6, DCK, DCP1A, DCPH1, DCTN2, DCTN4,
DCTPP1, DCUN1D3, DCUN1D5, DDB1, DDI2, DDIT3, DDIT4, DDX10, DDX20, DDX21, DDX39B, DDX3X, DDX42, DDX5, DDX51, DDX60L, DEDD, DENND1B, DENND4A, DENND5A, DEPDC4, DESI2, DFFB, DGCR6, DGCR8,
DHDDS, DHRS12, DHRS13, DHRS3, DHX29, DHX36, DHX38, DHX9, DIAPH1, DIPK1B, DIRAS1, DISP2, DKFZP434A062, DLD, DLEU2, DLG4, DMAC2, DMAP1, DMBX1, DMTF1, DMWD, DNAAF1, DNAAF5, DNAJA3, DNAJB12,
DNAJB2, DNAJB4, DNAJC1, DNAJC16, DNAJC27, DNAJC27-AS1, DNAJC30, DNAJC9, DNAJC9-AS1, DNM1, DNMBP, DNTTIP1, DOCK11, DOLK, DPCD, DPH3, DPH7, DPP9, DPY19L4, DR1, DRAP1, DRC2, DSTYK, DTL, DTWD1,
DTX4, DUS4L, DUSP1, DUSP14, DUSP16, DUSP23, DUSP3, DUSP8, DVL1, DVL2, DXO, DYNC1I2, DYNC2H1, DYNC2I1, DYNC2I2, DYNLT1, DYNLT4, DYRK1A, DYSF, E2F4, EARS2, EBAG9, ECH1, ECI1, ECM1,
ECPAS, ECSIT, EEA1, EEF1A1, EEF1AKMT3, EEF1E1, EEF1E1-BLOC1S5, EEF2, EFCAB11, EFCAB7, EFHC1, EGR1, EHD1, EHMT1, EID1, EID2B, EIF1, EIF1AX, EIF1B, EIF2B1, EIF2B3, EIF2B4, EIF2B5, EIF2D, EIF2S1,
EIF2S2, EIF2S3, EIF3E, EIF3I, EIF3J, EIF4A2, EIF4E, EIF4EBP1, EIF5, EIPR1, ELAVL1, ELF1, ELF4, ELK4, ELL, ELL2, ELOF1, ELOVL2, ELOVL6, ELP1, EMC10, EMC3, EMC4, EMG1, EMP3,
ENDOG, ENO1, ENO1-AS1, ENO3, ENOPH1, ENSA, ENTPD3-AS1, ENTPD4, ENTPD6, EOLA1, EP400, EPB41, EPB41L4A-AS1, EPB42, EPC2, EPCAM, EPCIP-AS1, EPDR1, EPG5, EPM2AIP1, EPPK1, EPRS1, EPS15, EPS8L2, ERBB3,
ERCC1, ERCC5, ERLIN2, ERP29, ESCO1, ESYT1, ESYT2, ETF1, ETFDH, EVI2B, EVI5L, EWSR1, EXD2, EXO1, EXOC3L1, EXOC6B, EXOC8, EXOG, EXOSC8, EXOSC9, EXT1, EZH2, EZR, F11R, F3,
FABP5P3, FADD, FADS1, FADS3, FAF1, FAM120B, FAM131A, FAM167A, FAM177A1, FAM184A, FAM220A, FAM222B, FAM227B, FAM3C, FAM53C, FAM86EP, FANCD2, FARS2, FASTKD2, FBXO11, FBXO22, FBXO30, FBXO31, FBXO34, FBXO38,
FBXO42, FBXO48, FBXO5, FBXW7, FCRLA, FCRLB, FDX2, FDXACB1, FECH, FER, FERMT3, FGF2, FGG, FKBP14, FKBP15, FKBP8, FLACC1, FLJ30679, FLNC, FLYWCH1, FMC1, FNBP4, FNIP1, FOS, FOSB,
FOSL1, FOSL2, FOXA3, FOXJ1, FOXO3, FRAT1, FSCN1, FTL, FUBP1, FUNDC2, FURIN, FUT3, FUT6, FXYD2, FZD1, FZR1, G0S2, G6PC3, GAB2, GABARAPL1, GABPB2, GADD45A, GADD45B, GAK, GALE,
GALK2, GALNS, GALNT11, GALNT6, GARIN5A, GARS1, GAS2L3, GAS5, GATB, GATC, GBA1, GBE1, GBP2, GCC1, GCLM, GDE1, GDF15, GDF9, GDPD1, GDPGP1, GET4, GFM1, GFPT1, GGA3, GGNBP2,
GGPS1, GHITM, GLA, GLB1, GLI3, GLO1, GLOD4, GLYCTK, GNA12, GNAO1, GNAO1-AS1, GNAQ, GNB1L, GNG5, GNPDA1, GNPTG, GOLGA1, GOLPH3, GON4L, GOPC, GORASP2, GOSR1, GOT1, GP1BB, GP6,
GPAT3, GPBP1, GPHRB, GPN1, GPR108, GPR137, GPR3, GPR62, GPSM1, GPT2, GPX4, GRB10, GRB7, GRHL1, GRIN1, GRPEL2, GRSF1, GSE1, GSK3B, GSTA4, GSTCD, GSTO1, GTF2B, GTF2H1, GTF2H3,
GTF2IRD1, GTF2IRD2B, GTF3A, GTF3C1, GTPBP10, GTPBP2, GTPBP3, GTPBP4, GTSF1, GUSB, GYPA, GYPB, GYPC, GYPE, H1-0, H1-2, H2AC11, H2AC12, H2AC13, H2AC15, H2AC19, H2AC20, H2AC4, H2AC6, H2AZ1,
H2AZ2, H2BC11, H2BC12, H2BC13, H2BC15, H2BC21, H2BC4, H3-3B, H3C2, H4C2, H4C3, H4C4, H4C5, H4C8, HACL2, HAUS2, HAUS5, HAUS8, HAX1, HBP1, HCFC1, HCFC1R1, HCG11, HCG18, HDAC1,
HDAC5, HDAC6, HDAC7, HDDC2, HDLBP, HECA, HECTD3, HELQ, HELZ2, HEMK2, HEPH, HERPUD1, HES4, HES7, HEXB, HEXIM1, HGS, HGSNAT, HIBADH, HIBCH, HILPDA, HINT1, HINT2, HINT3, HIPK1,
HIRA, HIRIP3, HIVEP1, HJURP, HJV, HK2, HKDC1, HLF, HM13, HMBOX1, HMG20A, HMGA1, HMGB2, HMGN2, HMGN4, HMGXB3, HMX3, HNRNPA1, HNRNPA1L2, HNRNPA1P10, HNRNPA2B1, HNRNPA3, HNRNPD, HNRNPDL, HNRNPH1,
HNRNPH2, HNRNPU, HNRNPUL1, HOMER1, HOXB9, HOXC10, HOXC13, HP1BP3, HPD, HPS5, HSCB, HSD17B14, HSDL1, HSP90AB1, HSPA13, HSPA6, HSPA9, HSPBP1, HSPD1, HSPE1, HSPE1-MOB4, HUS1B, HYMAI, IARS1, IBA57,
IBTK, ICE1, ID1, IER2, IFT20, IFT81, IGF2BP1, IGF2BP3, IGF2R, IGFBP6, IGFL4, IKBKG, IL10RA, IL13RA2, IL15RA, IL20RB, IL23A, IL32, IL5RA, ILF2, ILF3, ILRUN, IMPDH2, ING3, INHBE,
INKA2, INO80, INO80E, INPP5B, INSM2, INTS12, INTS14, INTS3, INTS4, INTS7, INTS9, INTU, IP6K3, IPCEF1, IPMK, IPO4, IPPK, IQCC, IQCH, IQCN, IQGAP3, IRAK1, IRF2, IRF2BP1, IRF2BP2,
IRF2BPL, IRGM, IRGQ, IRX5, ISG20, ISL2, ISY1, ISY1-RAB43, ITFG2, ITGA5, ITGAV, ITGB1, ITGB3BP, ITGB8, ITPRIP, JAK2, JDP2, JMJD4, JMY, JOSD1, JPX, JRK, JUN, JUND, KANSL1L,
KAT8, KATNB1, KATNIP, KBTBD4, KBTBD6, KBTBD7, KBTBD8, KCNH1, KCNH4, KCNJ16, KCNMB3, KCTD18, KCTD2, KCTD20, KCTD5, KDM1A, KDM3A, KDM4A, KDM4C, KDM5B, KDM6B, KEAP1, KHDC1L, KHK, KIAA0232,
KIAA0513, KIAA0586, KICS2, KIF18A, KIF20B, KIF5C, KIF9, KLC1, KLF10, KLF11, KLF6, KLF9, KLHL10, KLHL12, KLHL15, KLHL18, KLHL21, KLHL40, KLHL5, KLK8, KLKP1, KMT2A, KMT2C, KMT2E, KMT5A,
KMT5C, KNL1, KNTC1, KPNA2, KPNB1, KRT10-AS1, KRT18, KRT19, KRT8, KRTAP2-4, KSR1, KYAT1, LACTB2, LAMB3, LAMP1, LAMTOR5, LAPTM4B, LARS1, LASP1, LBX2, LCLAT1, LCMT1, LDAH, LDHA, LEKR1,
LEPROTL1, LETM2, LGALS1, LGI4, LHX3, LHX6, LIG3, LIMK1, LIN7C, LINC00200, LINC00229, LINC00235, LINC00239, LINC00273, LINC00339, LINC01011, LINC01547, LMBRD1, LMF2, LMNA, LMNB1, LNPK, LNX1, LNX2, LOC100128288,
LOC100130987, LOC100131564, LOC100132356, LOC100270746, LOC100287042, LOC100288069, LOC100289230, LOC100289495, LOC100505795, LOC100506746, LOC100506801, LOC100507250, LOC100507346, LOC145783, LOC148696, LOC256880, LOC283856, LOC285847, LOC286059, LOC286190, LOC286367, LOC344967, LOC388692, LOC440600, LOC643770,
LOC644189, LOC644656, LOC644961, LOC647323, LOC648691, LOC727710, LOC728743, LOC728752, LOC729506, LOH12CR2, LONP1, LONRF1, LONRF3, LPIN1, LPXN, LRIF1, LRIG2, LRP1, LRRC23, LRRC27, LRRC37A3, LRRC40, LRRC57, LRRC59, LRRC8A,
LRRC8E, LRRCC1, LRTOMT, LSM3, LSM7, LSR, LTA4H, LTN1, LTV1, LUC7L, LUC7L2, LYPLA2, LYRM1, LYRM4, LYSMD1, LYSMD3, LZTFL1, MAD2L1BP, MAFF, MAFG, MAFG-AS1, MAGEB2, MAGOHB, MALAT1, MAN1B1,
MAP1B, MAP1LC3B, MAP1LC3B2, MAP2K7, MAP4, MAP7D1, MAPK6, MAPK7, MAPK8IP3, MAPKAPK5, MAPKAPK5-AS1, MARCHF3, MARCHF8, MARS1, MAST2, MASTL, MATCAP2, MBD6, MBNL1, MBNL2, MBOAT7, MCL1, MCM10, MCM3, MCRIP1,
MCTS1, MDC1, MDH1B, MDK, MDM4, MDP1, ME1, MEAK7, MED15, MED16, MED17, MED18, MED20, MED23, MED29, MEF2B, MELTF, METTL1, METTL15, METTL22, METTL25, METTL26, METTL4, METTL5, MFGE8,
MFN2, MFSD11, MFSD12, MFSD2B, MGA, MGME1, MGST3, MIAT, MIB1, MICALL1, MICALL2, MICU1, MIDN, MIF4GD, MIMS1, MIR1181, MIR1207, MIR1208, MIR1282, MIR1293, MIR1307, MIR132, MIR142, MIR148B, MIR1539,
MIR17, MIR17HG, MIR18A, MIR1908, MIR194-1, MIR1976, MIR19A, MIR20A, MIR212, MIR215, MIR22, MIR22HG, MIR30B, MIR3143, MIR3153, MIR3175, MIR3184, MIR3188, MIR3189, MIR3190, MIR3191, MIR3610, MIR3648-1, MIR3651, MIR3654,
MIR3661, MIR3675, MIR3687-1, MIR3926-1, MIR3926-2, MIR3936HG, MIR3939, MIR423, MIR4252, MIR4257, MIR4262, MIR4434, MIR4449, MIR4453, MIR4453HG, MIR4492, MIR4505, MIR4519, MIR4521, MIR4523, MIR4530, MIR4638, MIR4645, MIR4648, MIR4651,
MIR4658, MIR4706, MIR4715, MIR4733, MIR4738, MIR4741, MIR4750, MIR548H2, MIR557, MIR636, MIR663A, MIR663B, MIR718, MIR759, MIR760, MIR769, MIR92B, MIR942, MIS18A, MLH1, MLLT11, MLST8, MLXIPL, MMAB, MMGT1,
MMP19, MMRN2, MNT, MOB1B, MOK, MON1A, MON2, MPC2, MPV17, MRM1, MRM3, MROH6, MROH8, MRPL1, MRPL17, MRPL39, MRPL4, MRPL40, MRPL44, MRPL45, MRPL46, MRPL54, MRPL55, MRPL57, MRPL58,
MRPS11, MRPS15, MRPS16, MRPS17, MRPS18C, MRPS23, MRPS30, MRPS7, MRRF, MRTFA, MSANTD4, MSI2, MSMO1, MT2A, MTCH1, MTCH2, MTF1, MTFR2, MTG2, MTHFD1L, MTHFD2, MTHFR, MTHFSD, MTMR4, MTMR9LP,
MTREX, MUC1, MVK, MXD1, MXRA7, MYBL2, MYC, MYCBP2, MYG1, MYH10, MYH16, MYL12A, MYL6, MYL6B, MYLIP, MYNN, MYO18A, MYO18B, MYO9B, MZF1, MZT2B, N4BP1, N4BP2, N4BP3, NAA15,
NAA16, NAA50, NACAD, NACC1, NADK, NADK2, NAGK, NAMPT, NAPA, NAPSA, NARS1, NARS2, NAT14, NBEAL1, NBPF1, NBR1, NBR2, NCAPG2, NCAPH2, NCBP1, NCOA7, NCOR1, NDC1, NDC80, NDRG2,
NDUFA5, NDUFAF1, NDUFB10, NDUFC1, NDUFS3, NDUFS7, NEAT1, NECAP1, NEK1, NEK10, NEK2, NEU1, NEURL2, NF1, NF2, NFATC2, NFE2L2, NFIB, NFKBIL1, NFX1, NFYC, NGLY1, NHLRC4, NIBAN1, NIM1K,
NINJ1, NIP7, NIPA2, NISCH, NKAP, NLRX1, NME1, NME1-NME2, NMI, NNMT, NOC4L, NOL10, NOL7, NOL8, NOLC1, NOSIP, NPAS4, NPFF, NPRL3, NR1D1, NR1D2, NR1H2, NRAS, NRDC, NRN1,
NSFL1C, NSL1, NSMCE2, NSRP1, NSUN4, NT5C2, NUBPL, NUCKS1, NUDT18, NUDT3, NUMA1, NUP107, NUP133, NUP153, NUP188, NUP35, NUP37, NUP42, NUP54, NUP98, NUTF2, OAZ1, OC90, OCIAD1, ODAD1,
ODAD4, ODR4, OGDH, OGFOD2, OGT, OLMALINC, OPA1, OR10A6, OR2A14, OR4K17, OR8G2P, ORAI2, ORMDL3, OSBPL7, OSBPL9, OSER1, OSGEPL1, OSGIN1, OSGIN2, OTUD7B, OXNAD1, OXSM, OXSR1, P2RX6, P2RX6P,
P4HB, P4HTM, PA2G4P4, PABIR1, PABIR3, PACRG, PACRGL, PAF1, PAFAH1B2, PAFAH2, PAGR1, PAIP2, PAK1, PALD1, PAMR1, PARD6A, PARD6B, PARN, PARP12, PARP2, PARPBP, PAXBP1, PAXX, PBDC1, PCBP2,
PCED1B, PCGF1, PCGF5, PCID2, PCIF1, PCK1, PCK2, PCMT1, PCNA, PCNP, PCNX4, PCYT1A, PCYT2, PDAP1, PDCD11, PDCD4, PDCD6IP, PDE4A, PDE7A, PDF, PDLIM3, PDLIM7, PDRG1, PDZD8, PEAK1,
PER1, PERP, PEX13, PEX3, PFAS, PFN1, PGAP2, PGAP4, PGM2L1, PHB1, PHB2, PHC2, PHF10, PHF12, PHF19, PHF20, PHF8, PHGDH, PHLDA2, PHOSPHO2, PHOSPHO2-KLHL23, PHPT1, PHYKPL, PI4KA, PICALM,
PIGL, PIK3CA, PIK3IP1, PIN1, PIP5KL1, PITHD1, PJA2, PKHD1L1, PKIG, PKN1, PKP3, PLA2G4C, PLA2G4F, PLA2G6, PLAGL1, PLAU, PLD1, PLD3, PLEKHA8, PLEKHG2, PLEKHH3, PLEKHJ1, PLK1, PLK3, PLK4,
PLRG1, PLTP, PLXNB1, PLXNB3, PMAIP1, PMF1, PMF1-BGLAP, PMPCB, PNMT, PNN, PNPLA2, PNPLA8, PNRC1, PNRC2, POC1A, POGLUT3, POLD3, POLD4, POLDIP3, POLE3, POLG, POLH, POLI, POLL, POLR1B,
POLR1D, POLR2L, POLR2M, POLR3A, POLR3B, POLR3E, POLRMT, POM121L2, POR, POT1, POU2F3, PP2D1, PPA1, PPAN, PPAN-P2RY11, PPARD, PPBPP2, PPFIA3, PPFIBP1, PPIG, PPIL2, PPIL4, PPM1K, PPP1CB, PPP1CC,
PPP1R12C, PPP1R14B, PPP1R15A, PPP1R15B, PPP1R27, PPP2CA, PPP2CB, PPP2R2A, PPP2R3B, PPP2R5B, PPP4C, PPP4R2, PPP6R1, PPP6R3, PRAME, PRC1, PRCC, PRDM10, PRDM10-DT, PRDM4, PRDX1, PREB, PRECSIT, PREPL, PRKAG1,
PRKAR1B, PRKAR2B, PRKN, PRMT1, PRMT2, PRMT5, PRNP, PROKR1, PRPF38B, PRR13, PRR14, PRRG2, PRSS27, PRSS42P, PSAP, PSCA, PSENEN, PSMA3-AS1, PSMB1, PSMB3, PSMB7, PSMC3, PSMC4, PSMD14, PSMD3,
PSMD5, PSMD9, PSME4, PSTK, PTCD1, PTGER1, PTGES3, PTGR1, PTK2, PTP4A2, PTPN1, PTPN11, PTPN21, PTPN4, PTPRC, PTPRN, PTPRS, PTPRU, PTRH1, PUM3, PURB, PUS10, PWP1, PXN, PXT1,
PYCR1, PYROXD1, QSER1, RAB11A, RAB11B, RAB13, RAB1A, RAB21, RAB30, RAB35, RAB3IP, RAB5A, RAB5B, RAB5IF, RAB7A, RAC2, RACK1, RAD21, RAD21-AS1, RAD21L1, RAD23A, RAD23B, RAD50, RAD51C, RAD54L2,
RALA, RALGAPA1, RAN, RANBP1, RANBP6, RANGAP1, RAP1B, RAPGEF3, RASIP1, RASSF3, RAVER1, RB1CC1, RBBP5, RBBP8, RBL1, RBM15, RBM17, RBM18, RBM25, RBM27, RBM28, RBM3, RBM39, RBM7, RBP5,
RBPJ, RCC2, RCCD1, RCE1, RCOR3, RDH12, RECQL5, RELA, REM2, RESF1, REV3L, REXO2, RFC1, RFC2, RFESD, RFX1, RFX2, RFX3, RGCC, RGMB, RHAG, RHBDD1, RHBDD2, RHBDD3, RHBDF1,
RHEBL1, RHOQ, RHOT1, RIC1, RIC8A, RIF1, RILP, RIMKLA, RIN1, RINT1, RIPK2, RIPOR3, RMND1, RMRP, RNASE4, RND2, RNF10, RNF114, RNF126, RNF13, RNF139, RNF149, RNF151, RNF166, RNF182,
RNF187, RNF207, RNF217, RNF32, RNF32-DT, RNF34, RNF38, RNF40, RNF44, RNH1, RNMT, RNPS1, RNU11, RNU12, RNU4ATAC, RNU6ATAC, RO60, ROCK1P1, ROCK2, RPA3, RPAP3, RPL11, RPL13A, RPL13AP5, RPL21,
RPL21P28, RPL23, RPL24, RPL27, RPL3, RPL31, RPL32, RPL35A, RPL36, RPL36A, RPL36A-HNRNPH2, RPL37, RPL38, RPL41, RPL5, RPL8, RPLP0, RPN2, RPP14, RPP38, RPP38-DT, RPPH1, RPRD1A, RPRD1B, RPRD2,
RPS12, RPS13, RPS14, RPS2, RPS20, RPS21, RPS26, RPS27, RPS29, RPS6KA1, RPS6KB2, RPS6KC1, RPS8, RPTOR, RRAS, RREB1, RRM2, RRP1, RRP12, RSBN1, RSL24D1, RSPH14, RSPH6A, RSRC2, RSU1,
RTBDN, RTL10, RTL6, RTN4, RTN4R, RUNDC3A, RUNX3, RWDD3, S100A13, S100A2, S100PBP, S100Z, S1PR4, SACK1A, SACK1G, SACM1L, SAGE1, SAMD10, SAMHD1, SAMSN1, SAP30BP, SARAF, SARS1, SAT1, SAV1,
SAYSD1, SBK3, SCAF1, SCAND1, SCARNA16, SCARNA2, SCARNA27, SCG2, SCLT1, SCN1B, SCNM1, SCO1, SCO2, SCRT1, SCT, SCYL2, SDE2, SDF2, SDHA, SDHAP1, SDSL, SEC14L1, SEC22B, SEC23B, SEC24C,
SEC61B, SECISBP2, SEL1L3, SELENOI, SELENOT, SENP2, SEPTIN1, SEPTIN2, SEPTIN6, SEPTIN7, SERBP1, SERF2-C15ORF63, SERINC5, SERPINB8, SERPINF1, SERTAD1, SESN2, SETD5, SETD7, SF1, SF3A2, SF3A3, SF3B6, SFT2D1, SFT2D3,
SGMS1, SGTA, SH2B3, SH2D3C, SH3BP2, SH3BP5, SH3GL1, SHC2, SHC4, SHF, SHMT2, SHROOM1, SHTN1, SIAH2, SIGLEC17P, SIK1, SIK3, SIN3A, SIRT1, SKA1, SKA3, SKIL, SLC12A4, SLC19A2, SLC1A4,
SLC22A4, SLC22A5, SLC25A10, SLC25A19, SLC25A23, SLC25A28, SLC25A37, SLC25A42, SLC25A44, SLC25A45, SLC26A4, SLC26A9, SLC27A4, SLC29A3, SLC30A5, SLC31A1, SLC33A1, SLC35A4, SLC35A5, SLC35F3, SLC35F5, SLC36A4, SLC38A1, SLC38A2, SLC39A13,
SLC39A14, SLC39A3, SLC3A2, SLC45A3, SLC45A4, SLC49A3, SLC4A1AP, SLC4A2, SLC50A1, SLC5A11, SLC60A2, SLC66A1, SLC67A1, SLC6A19, SLC6A8, SLC6A9, SLC7A1, SLC7A11, SLC7A2, SLC9A1, SLC9B1, SLEAR, SLF2, SLFN12, SLTM,
SLX9, SMAD6, SMARCA2, SMARCA4, SMARCAD1, SMARCC2, SMCO4, SMG5, SMG7, SMG7-AS1, SMIM10, SMIM11, SMIM14, SMIM29, SMPD4, SMU1, SNAI3, SNAP29, SNAP47, SNAPC5, SNAR-A10, SNAR-A11, SNAR-A14, SNAR-A3, SNAR-A4,
SNAR-A5, SNAR-A6, SNAR-A7, SNAR-A8, SNAR-A9, SNAR-C3, SNAR-D, SNAR-G1, SNAR-G2, SNCG, SND1, SNHG1, SNHG11, SNHG12, SNHG15, SNHG20, SNHG7, SNHG8, SNHG9, SNORA10, SNORA13, SNORA14B, SNORA16A, SNORA17A, SNORA17B,
SNORA21, SNORA24, SNORA26, SNORA44, SNORA50C, SNORA60, SNORA64, SNORA71E, SNORA78, SNORA7A, SNORA84, SNORA9, SNORD101, SNORD104, SNORD105, SNORD139, SNORD1A, SNORD1B, SNORD2, SNORD25, SNORD26, SNORD27, SNORD28, SNORD38A, SNORD38B,
SNORD43, SNORD44, SNORD46, SNORD54, SNORD55, SNORD74, SNORD75, SNORD76, SNORD77, SNORD83A, SNORD95, SNORD96A, SNRNP35, SNUPN, SNX13, SNX14, SNX17, SNX29, SNX5, SOCS2, SOD1, SP140L, SPACA5, SPAG7, SPAG9,
SPATA2, SPATA24, SPATA2L, SPATA31G1, SPECC1L, SPEN, SPEN-AS1, SPHK1, SPI1, SPMIP3, SPMIP8, SPNS1, SPOCD1, SPPL2A, SPPL2B, SPRED2, SPRR2A, SPRTN, SPRY1, SPRY4, SPTA1, SPX, SREBF1, SREBF2, SREK1,
SRF, SRFBP1, SRGN, SRRM1, SRRT, SRSF1, SRSF10, SRSF11, SRSF2, SRSF7, SRXN1, SSBP1, SSBP2, SSH1, SSH2, SSNA1, SSX2IP, ST7, ST7-AS1, ST7-OT4, STAR, STAT5B, STAT6, STC2, STK11IP,
STK40, STMP1, STON2, STRIP1, STT3A, STX10, STX12, STX16, STX16-NPEPL1, STX3, STXBP5, STXBP6, SUGP2, SULT2B1, SUMF2, SUMO1P1, SUMO3, SUN2, SUN3, SUPT3H, SUPT4H1, SUPT6H, SUPT7L, SUPV3L1, SWSAP1,
SYAP1, SYCP2L, SYF2, SYMPK, SYN1, SYNGAP1, SYNGR3, SYNPO2, SYNRG, SYT11, SYT5, TAB1, TAB3, TACC2, TAF10, TAF11, TAF1D, TAF3, TAF7, TAGLN2, TAOK1, TARS1, TASOR2, TATDN3, TBC1D15,
TBC1D17, TBC1D20, TBC1D25, TBC1D32, TBC1D5, TBCC, TBK1, TBL1X, TBP, TCAIM, TCAP, TCEA1, TCF12, TCF3, TCP11L2, TDP1, TDP2, TDRD7, TDRG1, TEAD1, TENT4A, TENT5B, TES, TEX14, TEX22,
TFAM, TFAP2A, TFE3, TFPI, THADA, THAP2, THAP8, THAP9, THOC6, THRAP3, THRB, THUMPD3, THY1, TIA1, TICAM2, TIGD6, TIMM10, TIMM10B, TIMM13, TIMM17A, TIMM44, TIMM50, TIMM9, TIMP1, TIPE1,
TIPRL, TIRAP, TJP1, TKFC, TLE2, TLN1, TM2D2, TM4SF19, TM4SF19-DYNLT2B, TM9SF1, TM9SF3, TM9SF4, TMA16, TMBIM6, TMC8, TMCO6, TMED1, TMED5, TMEM114, TMEM116, TMEM120B, TMEM128, TMEM140, TMEM144, TMEM14B,
TMEM167B, TMEM170A, TMEM175, TMEM179B, TMEM187, TMEM198, TMEM205, TMEM222, TMEM234, TMEM245, TMEM250, TMEM259, TMEM267, TMEM41B, TMEM43, TMEM65, TMEM79, TMEM87B, TMEM9, TMEM91, TMPPE, TMPRSS11F, TMPRSS9, TMSB4X, TMTC4,
TMUB2, TMX4, TNFAIP1, TNFAIP3, TNFRSF10B, TNFRSF12A, TNFRSF18, TNFRSF21, TNIK, TNNC1, TNNI3, TOB2, TOLLIP, TOMM20, TOMM34, TOP3B, TOPBP1, TOR1AIP1, TOR1AIP2, TOR2A, TOR4A, TP53INP2, TPD52L2, TPH2, TPK1,
TPP1, TPR, TPRKB, TPTEP1, TPX2, TRA2A, TRA2B, TRAF3IP2, TRAF3IP2-AS1, TRAF4, TRAM1, TRAPPC12, TRAPPC14, TRAPPC2B, TRAPPC2L, TRAPPC3, TREML2, TRIAP1, TRIB1, TRIB3, TRIM2, TRIM28, TRIM37, TRIM41, TRIM5,
TRIM65, TRIM7, TRIM8, TRIP6, TRIT1, TRMO, TRMT1, TRMT11, TRMT2A, TRMT44, TRNAU1AP, TRNT1, TRPC1, TRPM7, TRPV3, TRUB1, TRUB2, TSEN15, TSEN2, TSEN34, TSFM, TSG101, TSPAN1, TSPAN31, TSPAN4,
TSPO, TSPOAP1, TSPYL2, TSPYL4, TSR2, TSR3, TSSC4, TSTD2, TTC1, TTC16, TTC28, TTC32, TTC33, TTC9B, TTI1, TTI2, TTLL11, TUBA1B, TUBA1C, TUBB1, TUBB2A, TUBB3, TUBB4B, TUBB6, TUBG2,
TUBGCP2, TUBGCP3, TUT1, TVP23B, TWF2, TXLNA, TXN2, TXNDC12, TXNL1, TXNL4B, TXNRD2, U2AF1L4, U2AF2, UBA3, UBALD1, UBAP1, UBB, UBC, UBE2A, UBE2B, UBE2D2, UBE2F, UBE2F-SCLY, UBE2H, UBE2I,
UBE2J1, UBE2L3, UBE2O, UBE2Q1, UBE2S, UBE4B, UBFD1, UBL4A, UBQLN1, UBR4, UBXN10, UBXN4, UCA1, UCHL3, UCHL5, UCKL1, UCP2, UFD1, UFSP2, UGGT1, ULBP1, ULK4, UMPS, UNK, UPP1,
UQCC6, UQCRQ, URM1, UROD, USP22, USP3, USP36, USP37, USP47, USP48, USP49, USP6NL, USP9X, USPL1, UTP3, UVRAG, VAMP5, VASP, VAT1, VCF2, VCL, VDAC2, VEGFA, VIM, VPS11,
VPS26C, VPS33A, VPS35L, VPS37B, VPS45, VPS50, VPS9D1, VTA1, VTRNA1-1, VTRNA1-2, VTRNA1-3, VTRNA2-1, VWA5A, WARS1, WARS2, WASF2, WASHC2A, WASHC5, WBP4, WDR19, WDR25, WDR36, WDR4, WDR43, WDR59,
WDR62, WDR70, WDR74, WDR81, WDR82, WEE1, WFDC3, WNT5B, WWP1, XBP1, XKR6, XKR9, XPC, XPO1, XPO5, XPO7, XPOT, XRCC2, XRCC5, XRN1, XRN2, YARS1, YEATS4, YIF1A, YIPF6,
YJU2, YJU2B, YME1L1, YPEL4, YPEL5, YTHDC2, YTHDF2, YTHDF3, YWHAZ, ZBBX, ZBTB10, ZBTB11, ZBTB21, ZBTB37, ZBTB40, ZBTB42, ZBTB43, ZBTB7B, ZC3H10, ZC3H4, ZC3HAV1, ZC3HC1, ZCCHC4, ZCCHC8, ZDHHC4,
ZER1, ZFAND2A, ZFAND2B, ZFAND3, ZFAS1, ZFC3H1, ZFP69B, ZFP91, ZFP91-CNTF, ZFPL1, ZFYVE27, ZKSCAN1, ZMAT1, ZMIZ1, ZMPSTE24, ZMYND10, ZMYND8, ZNF10, ZNF121, ZNF143, ZNF182, ZNF184, ZNF219, ZNF227, ZNF233,
ZNF235, ZNF268, ZNF271P, ZNF274, ZNF276, ZNF280A, ZNF3, ZNF335, ZNF341, ZNF367, ZNF391, ZNF398, ZNF410, ZNF414, ZNF425, ZNF460, ZNF497, ZNF510, ZNF511, ZNF512, ZNF512B, ZNF547, ZNF548, ZNF556, ZNF561,
ZNF562, ZNF566, ZNF575, ZNF576, ZNF593, ZNF598, ZNF623, ZNF654, ZNF669, ZNF674, ZNF678, ZNF687, ZNF692, ZNF697, ZNF706, ZNF726, ZNF747, ZNF76, ZNF764, ZNF767P, ZNF77, ZNF771, ZNF785, ZNF808, ZNF83,
ZNF839, ZNF84, ZNF93, ZNFX1, ZNHIT2, ZNRD2, ZRANB2-AS1, ZSCAN30, ZSCAN31, ZW10, ZYX, ZZEF1

Set: ATF3_K562_hg19_2
